Organism: Homo sapiens
Source: Harmonizome dataset Pathway Commons Protein-Protein Interactions
Set type: interacting protein
Association: protein-protein associations from low-throughput or high-throughput protein-protein interaction data
Measurement: association by data aggregation

Genes (84):
ACTR1A, ACTR1B, ANXA11, ATP1B1, CD247, CD274, CD3D, CD3E, CD3G, CDCA8, CENPE, CSK, CTAG1A, CTSA, CTSB, CTSC, CTSD, CTSE, CTSF, CTSH, CTSK, CTSO, CTSS, DNM1, DNM2,
DNM3, DYNC1H1, DYNC1I1, DYNC1I2, DYNC1LI2, DYNC2H1, DYNC2LI1, DYNLL1, DYNLL2, GRAP2, HSP90AA1, HSP90AB1, HSPA8, KIF11, KIF15, KIF18A, KIF20A, KIF22, KIF23, KIF26A, KIF2A, KIF2B, KIF2C, KIF3A, KIF3B,
KIF3C, KIF4A, KIF4B, KIF5A, KIF5B, KIFAP3, KLC1, KLC2, KLC3, KLC4, LAT, LCK, LCP2, LGMN, MAP3K13, MS4A1, OSBPL1A, PAG1, PDCD1, PDCD1LG2, PKM, PLCG1, POMC, PRKCQ, PTPN11,
PTPN6, PTPRC, RAB7A, RACGAP1, RILP, SPTBN2, YWHAE, ZAP70, ZDHHC17

Gene list: HLA-DRB3
major histocompatibility complex, class II, DR beta 3. HLA-DRB3 belongs to the HLA class II beta chain paralogues. This class II molecule is a heterodimer consisting of an alpha (DRA) and a beta (DRB) chain, both anchored in the membrane. It plays a central role in the immune system by presenting peptides derived from extracellular proteins. Class II molecules are expressed in antigen presenting cells (APC: B lymphocytes, dendritic cells, macrophages). The beta chain is approximately 26-28 kDa and its gene contains 6 exons. Exon one encodes the leader peptide, exons 2 and 3 encode the two extracellular domains, exon 4 encodes the transmembrane domain and exon 5 encodes the cytoplasmic tail. Within the DR molecule the beta chain contains all the polymorphisms specifying the peptide binding specificities. Typing for these polymorphisms is routinely done for bone marrow and kidney transplantation. DRB1 is expressed at a level five times higher than its paralogues DRB3, DRB4 and DRB5. The presence of DRB3 is linked with allelic variants of DRB1, otherwise it is omitted. There are 4 related pseudogenes: DRB2, DRB6, DRB7, DRB8 and DRB9. [provided by RefSeq, Jul 2008] (NCBI Entrez Gene Database, 3125)
Link: http://www.ncbi.nlm.nih.gov/gene/3125
